ZM-39923
Homo sapiens, Probes & Drugs

Targets (37):
- AMPC: biochemical pActivity 4.4
- FTL (ferritin light chain): biochemical pActivity 4.3
- RORC (RAR related orphan receptor C): biochemical pActivity 5.57
- PMP22 (peripheral myelin protein 22): biochemical pActivity 4.67
- THPO (thrombopoietin): biochemical pActivity 5.6
- CYP3A4 (cytochrome P450 family 3 subfamily A member 4): biochemical pActivity 5.05
- ALOX15 (arachidonate 15-lipoxygenase): biochemical pActivity 4.9
- LEF: biochemical pActivity 4.7
- ATM (ATM serine/threonine kinase): biochemical pActivity 5.2
- BLM (BLM RecQ like helicase): biochemical pActivity 4.65
- MTOR (mechanistic target of rapamycin kinase): cellular pActivity 4.88
- TP53 (tumor protein p53): biochemical pActivity 4.6
- MAPT (microtubule associated protein tau): biochemical pActivity 4.4
- TGR: biochemical pActivity 6.9
- HSD17B10 (hydroxysteroid 17-beta dehydrogenase 10): biochemical pActivity 4.65
- CYP2C19 (cytochrome P450 family 2 subfamily C member 19): biochemical pActivity 4.5
- HPGD (15-hydroxyprostaglandin dehydrogenase): biochemical pActivity 4.65
- CYP1A2 (cytochrome P450 family 1 subfamily A member 2): biochemical pActivity 5.5
- EGFR (epidermal growth factor receptor): biochemical pActivity 5.6
- KDM4E (lysine demethylase 4E): biochemical pActivity 4.53
- ALDH1A1 (aldehyde dehydrogenase 1 family member A1): biochemical pActivity 5.8
- CYP2D6 (cytochrome P450 family 2 subfamily D member 6 (gene/pseudogene)): biochemical pActivity 5.7
- NFKB1 (nuclear factor kappa B subunit 1): biochemical pActivity 5.55
- PF3D7_1443900: biochemical pActivity 4.75
- HIF1A (hypoxia inducible factor 1 subunit alpha): biochemical pActivity 4.5
- ALOX12 (arachidonate 12-lipoxygenase, 12S type): biochemical pActivity 4.85
- JAK3 (Janus kinase 3): inhibitor; biochemical pActivity 7.1
- MAPK1 (mitogen-activated protein kinase 1): biochemical pActivity 4.45
- GMNN (geminin DNA replication inhibitor): biochemical pActivity 5.45
- JAK1 (Janus kinase 1): inhibitor; biochemical pActivity 4.4
- CYP2C9 (cytochrome P450 family 2 subfamily C member 9): biochemical pActivity 4.9
- POLB (DNA polymerase beta): biochemical pActivity 4.35
- HSP90AA1 (heat shock protein 90 alpha family class A member 1): biochemical pActivity 5.03
- FFP: biochemical pActivity 5.12
- LMNA (lamin A/C): biochemical pActivity 5.22
- TGM2 (transglutaminase 2): inhibitor; biochemical pActivity 8.0
- REP: biochemical pActivity 5.09
